# MOEXIPRIL HYDROCHLORIDE

Organism: Homo sapiens
Source: DSigDB
Evidence: PubChem bioassay activity

Targets (1):
- AHR (aryl hydrocarbon receptor): Potency 9.4392 uM; AhR Potency (uM) 16.1535 uM
